Organism: Homo sapiens
Source: GenCC gene-disease validity submissions

Genes (1):
- VWF (von Willebrand factor): definitive (autosomal dominant, ClinGen) PMID:108291 PMID:1373334; supportive (autosomal dominant, Orphanet) PMID:20301765

Disease: von Willebrand disease type 2B
Identifier: MONDO:0015629
